Gene set: metal ion homeostasis (GO:0055065)
Species: Caenorhabditis elegans
Database: WormEnrichr library GO Biological Process AutoRIF
Set type: genes linked to the term through PubMed papers that mention both

Genes (25):
ttm-1 F21D5.3 prdx-2 hsp-60 gon-2 cdf-2 sur-7 mec-10 mec-4 F46C5.9 clh-3 acr-2 smf-2 fpn-1.1 gtl-2 clhm-1 pbo-4 cdf-1 hsp-16.2 gtl-1 smf-1 skn-1 nra-2 slo-2 sod-1
